Organism: Drosophila melanogaster
Source: FlyEnrichr library GO Biological Process GeneRIF Predicted zscore
Set type: genes predicted for the term from their co-expression with genes already linked to it

Genes (61):
ACC Acsl Adh Aldh Amph anchor bdl betaTub97EF Cds cry D2hgdh speck Desat1 DNaseII dsb eas Eno fbl foxo Gba1b Gk1 Gpdh1 gzl HDAC6 Idgf4
Idh if Indy Iris Irk2 Lapsyn Lpin LpR1 ltl Marf mino modSP mxt nec Nep4 Nha2 ninaC Oda Pdh Pdxk Pink1 PKD pug Rim2 Sesn
SPE Spn42Dd stmA svp t Tps1 Treh tsl Wdr62 whd wit

Gene set: acyl-CoA metabolic process (GO:0006637)
